Organism: Homo sapiens
Source: Enrichr library PFOCR Pathways 2023
Set type: genes read from a pathway figure of a published paper
Resource: https://pfocr.wikipathways.org/

Genes (9):
LRP5, RHO, APC, RYK, FRAT1, ROR2, LRP6, DAAM1, GSK3B

Gene set: PMC4216012 F1
Study: PMC4216012
